lethal congenital contracture syndrome 9
Rattus norvegicus, Rat Genome Database disease ontology annotations

A lethal congenital contracture syndrome characterized by multiple flexion and extension contractures resulting from reduced or absent fetal movement that has material basis in homozygous mutation in the GPR126 gene on chromosome 6q24.

Identifier: DOID:0061265
Synonyms: ADGRG6-related condition; LCCS9
Parent terms: is a lethal congenital contracture syndrome
Evidence codes: ISO sequence orthology

Genes annotated directly (1):
- Adgrg6 (adhesion G protein-coupled receptor G6): ISO from OMIM; ISO from ClinVar PMID:25741868
